Organism: Caenorhabditis elegans
Source: Alliance of Genome Resources disease annotations
Evidence codes: IEA electronic annotation

Associated genes (26):
- cpr-6 (Cathepsin B-like cysteine proteinase 6): marker via orthology, IEA based on CTSB (Hsa), Ctsb (Rno)
- W07B8.4 (Peptidase C1A papain C-terminal domain-containing protein): marker via orthology, IEA based on CTSB (Hsa), Ctsb (Rno)
- C32B5.7 (Peptidase C1A papain C-terminal domain-containing protein): marker via orthology, IEA based on CTSS (Hsa)
- zmp-3 (Matrix metalloproteinase-C): marker via orthology, IEA based on Mmp9 (Rno)
- Y113G7B.15 (Pept_C1 domain-containing protein): marker via orthology, IEA based on Ctsk (Rno)
- pkd-2 (Polycystin-2): implicated via orthology, IEA based on PKD2 (Hsa)
- timp-1 (NTR domain-containing protein): marker via orthology, IEA based on Timp2 (Rno)
- ced-9 (Apoptosis regulator ced-9): implicated via orthology, IEA based on BCL2 (Hsa)
- cpr-9 (Peptidase C1A papain C-terminal domain-containing protein): marker via orthology, IEA based on CTSB (Hsa), Ctsb (Rno)
- K08B4.7 (Cystatin): marker via orthology, IEA based on CST3 (Hsa)
- cpi-1 (Cystatin cpi-1): marker via orthology, IEA based on CST3 (Hsa), Cst3 (Rno)
- cpr-4 (Cathepsin B-like cysteine proteinase 4): marker via orthology, IEA based on CTSB (Hsa), Ctsb (Rno)
- cpr-5 (Cathepsin B-like cysteine proteinase 5): marker via orthology, IEA based on CTSB (Hsa), Ctsb (Rno)
- cpr-1 (Gut-specific cysteine proteinase): marker via orthology, IEA based on CTSB (Hsa), Ctsb (Rno)
- cpi-2 (Cystatin cpi-2): marker via orthology, IEA based on CST3 (Hsa), Cst3 (Rno)
- cpr-2 (Peptidase C1A papain C-terminal domain-containing protein): marker via orthology, IEA based on CTSB (Hsa), Ctsb (Rno)
- cpr-3 (Cathepsin B-like cysteine proteinase 3): marker via orthology, IEA based on CTSB (Hsa), Ctsb (Rno)
- zmp-5 (Peptidase metallopeptidase domain-containing protein): implicated via orthology, IEA based on MMP12 (Hsa); IEA based on MMP2 (Hsa) | marker via orthology, IEA based on MMP14 (Hsa), MMP2 (Hsa), Mmp2 (Rno)
- cri-2 (Putative metalloproteinase inhibitor tag-225): marker via orthology, IEA based on Timp1 (Rno), Timp2 (Rno)
- cpr-8 (Peptidase C1A papain C-terminal domain-containing protein): marker via orthology, IEA based on CTSB (Hsa), Ctsb (Rno)
- zmp-2 (Matrix metalloproteinase-B): marker via orthology, IEA based on Mmp9 (Rno)
- F32H5.1 (Peptidase C1A papain C-terminal domain-containing protein): marker via orthology, IEA based on CTSB (Hsa), Ctsb (Rno)
- K03B8.6 (uncharacterized protein): implicated via orthology, IEA based on MMP9 (Hsa); IEA based on Mmp9 (Rno) | marker via orthology, IEA based on MMP9 (Hsa), Mmp9 (Rno)
- klf-1 (Kruppel-like factor 1): marker via orthology, IEA based on KLF5 (Hsa)
- set-16 (PHD-type domain-containing protein): implicated via orthology, IEA based on KMT2D (Hsa)
- osg-1 (Rho guanine nucleotide exchange factor osg-1): implicated via orthology, IEA based on arhgef17 (Dre)

Disease: intracranial aneurysm
Abnormal outpouching in the wall of intracranial blood vessels. Most common are the saccular (berry) aneurysms located at branch points in CIRCLE OF WILLIS at the base of the brain. Vessel rupture results in SUBARACHNOID HEMORRHAGE or INTRACRANIAL HEMORRHAGES. Giant aneurysms (>2.5 cm in diameter) may compress adjacent structures, including the OCULOMOTOR NERVE. (From Adams et al., Principles of Neurology, 6th ed, p841)
Identifier: DOID:10941
Synonyms: Anterior Cerebral Artery Aneurysm; Anterior Communicating Artery Aneurysm; Basilar Artery Aneurysm; basilar artery aneurysms; Berry Aneurysm; Berry Aneurysms
Parent terms: is a intracranial arterial disease; is a cerebral arterial disease; is a Aneurysm
